Gata1 (GATA binding protein 1) (part 1 of 3)
Mus musculus, TFLink, small- and large-scale evidence

Targets (8085):
Glb1l, Muc5b, Plxna4, Armc9, Rgs7bp, Ptpn7, Lrrc39, Borcs5, Bard1, Mcur1, Fbxo10, Abcb8, Tmem167b, Xrn2, Il17f, Iars2, Coq4, Usp37, Ndufa6, Nek4, Rnf213, Zranb3, Chac2, Or4d1, Fcf1,
Gipc2, Nrp1, Reep6, Zswim2, Piezo1, Ddost, H2bc7, Ercc4, Actr10, Inip, Ppil1, Epo, P2ry14, Naa16, Lyrm7, Pop7, Psmg2, Arrdc3, Arhgef10l, Heyl, Hbs1l, Slc37a3, Mcpt4, Setd6, Lsm7,
Calcoco2, Rab11fip4, Hook2, Psme4, Trim46, Cip2a, Ubac1, Pcbp1, Mutyh, Cpt1c, Aph1a, Notch1, Mprip, Tbcb, Wbp1, Spata31e2, Mtbp, Pura, Nckap5, Mplkip, Trmu, Rcan3, Zfp825, Pick1, Tkt,
Lrwd1, Arv1, Stmnd1, Anxa11, Map4, Ctsa, Glo1, Ccdc28b, Slc52a3, Dnajb6, Arhgap15, Asic2, Bag2, Hsp90b1, Chchd2, Spidr, Eno2, Drc1, Rpl22, Lrmda, Sec24a, Cyp17a1, Or51l4, Naa15, Adgra2,
Rps26, Specc1, Cdkn2a, Mrgpra2b, Ino80b, Tmbim1, Lax1, Rabgap1l, Tspan33, Rhpn1, Mier1, Cdh4, Bivm, Rfc2, Mnat1, H2bc18, Clec18a, Arhgap26, Zscan22, Gm28047, Llgl1, Rgs10, Hyou1, Bsg, Mapkapk3,
Mtnd5, Oscar, Fbxw5, Ppef1, Gak, Epx, Zfp456, Oit3, Wbp11, 1110004F10Rik, Odf2, A730071L15Rik, Muc5ac, Rbm34, Steap1, Grk4, Epha2, Wdr3, Acod1, Rab3il1, Map7d1, Naa40, Wdcp, Ctr9, Pcif1,
Atp6v0c, Alox5ap, Ssbp3, Serpinb2, Pgd, Rab5c, Asb13, Cc2d1a, Colec11, Hapln4, Pum3, Fam163a, Mmp15, Acbd3, Cnot1, Syncrip, Picalm, Vps8, Gas7, Slc25a35, Prpsap1, Calhm2, Rab5b, Runx3, Slc34a3,
Rnf157, Slc48a1, Kat14, Akr1b8, Eif5, Rps19, Slc25a17, Dhcr7, Capza2, Mrpl35, Rab7, Zfp872, Ganc, Tafa1, Nacc1, Gart, Rpusd4, Nt5e, Alkbh3, Manbal, Dyrk3, Hycc2, Chchd6, Smarcd2, Gkn3,
Arid1b, Ddx20, Oxsm, Atn1, Wnk4, Nup54, Tm4sf19, Adgrg7, Dusp3, Uggt2, Hacl1, Lgals3, Axl, Cirsr, Med17, Irf5, Lyl1, Szt2, Cfap54, Prelid3a, Odr4, Atp5f1b, Vsnl1, Tbpl1, Tmt1a,
Cystm1, Tmem106c, Tnfrsf1a, P2ry12, Immp2l, Mthfr, Trf, Emc4, Dglucy, Amotl2, Lmnb2, Slc44a1, Tmem256, Slc6a8, Snx20, Rab43, H3c2, Usp12, Psmb1, Ahi1, Tnip2, Nexn, Tbcel, Pdhb, Gm973,
Pde2a, Cyth3, Mta3, Sobp, Eral1, Dhrs3, Rnf128, Exoc5, Ermardl1, Ndufaf1, Iqsec1, Epb41l3, Taf1c, Gm28044, Mff, Grik3, Nup35, Oprl1, Ap5s1, Ptgdr2, H60b, Qtrt2, Snrpa1, Retnla, H1f2,
Sp1, Arl13b, Ppp4c, Pogk, Gm26920, Nus1, Odad1, Asprv1, Rint1, Tmem259, Cpox, Trmt2a, Batf2, Lhfpl4, Krtap10-34, L3mbtl3, Diaph3, Naglu, Cdkl5, Trim71, Eef1akmt1, Uap1l1, Ireb2, Wars1, Ttc28,
Cd38, Crtac1, Cnot6, Map2k7, Or5m13, Gapdh, Tceal3, Arl5b, Mrps22, Syf2, Fcer1g, Cimap1b, Vdac2, Tent4a, Qsox1, Abcg2, 9430015G10Rik, Slc5a9, Smim41, Rnf114, Pgam1, Phtf2, Mtfr1l, Aplf, Septin8,
Zfp362, Cyth1, B2m, Lsm14b, Prxl2c, Lin7b, Slf2, Rab29, Nap1l5, St3gal4, Plk3, Smim3, Clstn3, Lad1, Gm128, Alkbh8, Pgls, Ik, Numb, Zfp579, Grhl3, Zmynd15, Naa10, Tmem11, Cytip,
Scd3, Iqgap2, Ppp2r2d, Itga8, Dhx16, Setx, Ctbp1, Gimap1, Fam117a, Akr1e1, Rraga, Tubb2a, Ankle1, Col4a2, Ess2, Atp10d, Adcy6, Hddc3, Ppm1h, Paxip1, 3100002H09Rik, Arsa, Cenps, Eif2b5, Gpx8,
Ust, Osbpl9, Mapkbp1, Rnaseh2a, Traj32, Tlr9, Rae1, Slc45a4, Hoxd8, Gnl2, Clec16a, Ptpra, Stxbp4, Tmem71, Ufl1, Fbxo28, Sult6b2, Chl1, Gm10684, Tnrc6b, Tmem234, Ankrd39, Smdt1, Sccpdh, Impdh2,
Dop1a, Bloc1s4, Mylk3, Xylt1, Inpp5j, Matk, Adprm, Zpbp, Mmadhc, Il1r2, Birc6, Exoc6b, Slc25a42, Dnaaf19, Nlrc3, Cstad, Zfp882, Cebpe, Prkd3, Anxa5, Tab3, Tulp4, Rps7, Ahctf1, Them6,
Spef1, Cdnf, Gja5, H2ac6, Usp33, Dclre1b, Gp5, Atp2a1, Gm10720, Cep83, Tbx4, Man2b2, F2rl2, Slc6a12, Ptprb, Cgnl1, Gpn3, Bicra, Celf2, Zfpl1, H2bc27, Fgd2, Cry2, Bckdk, Mst1r,
Grk6, Zfp382, Ncan, Traip, Chpt1, Rictor, Sgtb, Fubp3, Mcee, Gtf3c3, Rnf145, Tma16, Cgrrf1, Ank2, Ldlrap1, Cdc20b, Exosc3, Frmd4b, Trmt11, Ssu72, Spata17, Fbxo31, Gm2a, Ppm1d, Wasl,
Siglec5, Rcc2, Rita1, Ier3ip1, Pklr, Arhgdib, Slc20a1, Atp5pd, Kcp, Riok3, Faap100, Gm20458, F10, Zbtb44, Cul4b, Arhgap18, Smox, H3-3a, Ing2, Rrs1, Dars2, Zdhhc12, Cenpv, Tmem151a, Tshr,
Akap17b, Tagln2, Aqp4, 2610028H24Rik, Mturn, Hnrnpu, Il9r, Nr1h5, Crebrf, Ahsa2, Acad12, Shroom1, Stag1, Auts2, Uhrf2, Lonrf2, Ptgir, Cntrob, Opn1sw, Gpx5, Smyd4, Sucnr1, Apob, Zfp740, Tmem106b,
Ltk, Nt5c2, H2bc9, Was, Phkb, Ythdf2, Jpt2, Magoh, Zbtb4, Fnbp4, Gxylt1, Atoh8, Rpl31, Ppp1r8, Ndufc2, Helq, Capn10, Oas3, Trim56, Pcyt2, Trub1, Cox6a1, Pinlyp, Tiprl, Tlk2,
Klra5, Ptpn2, Snrpd3, Foxa1, Fmc1, Arvcf, Slc35f6, Ccdc120, Slc6a4, Gkn2, Paf1, Tacc1, Mst1, Qtman, Lactb2, Pafah2, Hdlbp, Adamts13, Stk38, Trap1a, Cnot6l, Srrm1, Atp4a, Mrps28, Ppp1r3f,
Mnmip1, Rhob, Zfp738, Cks2, Itpr1, Ppy, Polr1b, Mtfr1, Mroh6, Atp1b2, Jdp2, Btbd2, Fut8, Birc3, Ddb2, Ston1, Ephb3, Zfp385c, Nxf1, Drg1, Polrmt, Glipr1, Tmx3, Rif1, Ubqln3,
Ppp1cc, Armc8, Man1b1, Ing3, Tmem60, Phgr1, Ctss, Ppp2r1b, Tmc8, Khsrp, Lamp1, Adam10, Mrpl21, Nek9, Kmt5c, Rb1cc1, Nabp1, Zfp385a, Slc60a1, Uba7, Mrpl34, Tspoap1, 2310009B15Rik, Kif15, Retreg2,
Arfgap3, Mical3, Emc2, Txn2, Hnrnpm, Csnk1g2, Slc12a2, Tmem260, Ift81, Atxn2, Ogfr, Dop1b, Ninl, Cd47, Atf7, Pcgf2, Btg1, Uck1, Aldh3b2, Anapc15, Fam169a, Fbxw11, Fabp1, Palm, Timeless,
Mettl28, Capzb, Flad1, Rbm17, Septin9, Crocc, Arid5a, Smim12, Ggt6, Rpap3, Stard7, Mfsd11, Bak1, Dzip3, Knl1, Slc49a4, Wdsub1, Gm43552, Rps6, Pdzk1ip1, Ly75, Anp32a, Atp1a1, Rpl7a, Heatr3,
Rps28, Thumpd2, Cfap52, Las1l, Ctu2, Gpr179, Rsbn1l, Csde1, Endod1, Ddit3, Pip4p2, Eid2, Rnf141, Fcer2a, Mettl15, Ggct, Gtf2e2, Evi2b, Fgd3, Lrrc27, Plet1, Alkbh1, Fbxo42, Cnpy1, Gp9,
S100a10, Ufsp1, Edem3, Rexo4, Lyrm1, Spcs1, Chrm1, Zfp1, Gnai3, Hnrnpll, Mrtfa, Fam185a, Rmnd1, Zdhhc18, Atp1a2, Mlxipl, Cdkal1, Entpd5, D5Ertd579e, Dgkd, Vamp8, Swi5, Wdtc1, Irgm1, Gm6133,
Hpn, Nfx1, Crip2, Trpm2, Nmnat2, Rbck1, Sh2d4b, Nhp2, Gmnn, Clca3a2, Luc7l2, Sema4c, H2-Ab1, Dnai3, Myl6, Ddx23, Sugct, Ppm1a, Hnrnpr, Nkx2-6, Srrd, Dnajc21, Cad, Gcn1, Trim32,
Zfp36, Six1, Fkbp14, Pi16, Ttc23l, Dmxl2, Meis2, Muc1, Zfat, Snapin, Pcyox1, Slc23a4, Stx6, Fam133b, Arhgef18, Max, Ube2i, Pmvk, Wdr70, Fgf3, Cnr2, Fzr1, Kcnh6, Ppip5k2, Arfgef1,
Recql, Phykpl, Zfp58, St7, Mcph1, Il27ra, Ehf, Prep, Cnih4, Mrps35, Slc8a3, Trim27, Slc19a2, Mettl8, Dcaf4, Ltb4r1, Smim1, Lrrc1, Ca2, Tmem163, Kiaa0100, C3ar1, Scaf8, Wdfy1, Ogfod2,
Arap1, Ptprn2, Srrm3, Zfp868, Slc2a9, Spocd1, Stat6, Lefty1, Efcab5, Adamts5, Mn1, Hat1, Nicn1, Cul1, Stx8, Ciapin1, E2f8, Odad4, Cat, Trim68, Mcpt2, Syne2, Nup88, Trp53, Treml2,
Pkib, Slc25a28, Sec14l1, Acsl4, Gbp4, Stap1, Psma3, Bbs4, Zfp384, Stt3a, Gmeb2, Fxn, Abhd2, Mlf2, Ciart, Ric1, Nploc4, Lgals8, Kdm4d, Cldn13, Degs1l, Polr2h, Cyb5a, Espl1, Arsk,
Zc3h12a, Ccdc124, Rpl13a, Slc25a16, Pik3c2g, Atp5po, Pcdh7, Fam98b, Kyat3, Bahcc1, Pdgfra, Pofut2, Exoc7, Prkx, Gm8369, Ndst2, Afmid, Dbp, Tpgs1, Kat5, Clca3a1, Tmco4, Anxa4, Pdcd6ip, Ergic3,
Rnf166, Cdc50a, B3gnt7, Spns1, Smim19, Vwf, Hikeshi, Triap1, Tsen34, H2bc21, Utrn, Rftn1, Zscan10, Rec8, Ttc39b, Chmp6, Eea1, Arpc1b, Alg1, Scube2, Cpne5, Pitpnc1, Zfp770, Shisa9, Zfp592,
Ltbp2, Hdgfl2, Rlim, Srp19, Mtx1, C3, Rps15, Lmtk2, Tef, Prg2, Adgra3, Tnrc6c, Tnnt1, Mtnd2, Lzts1, Gm28557, Krt88, Irf8, Csk, Spop, Ndufa13, Ly6c2, Ntmt1, Creb3l1, Sh3glb1,
Sp9, Zfp438, Sdcbp, Polr3g, Aen, Rab11fip5, Nemp1, Wnk1, Kirrel2, Ca11, Degs1, Dpysl5, Ift52, Hps5, Vcf1, Pnkd, Plekhg3, Hmgn3, Sectm1b, Ap1m2, U2af2, Mettl25, Vps9d1, Lactb, Itgbl1,
Ak6, Rnls, Cul2, Ssh1, Nek8, Plekha1, Rpl24, Khdrbs1, Col18a1, Atf4, Slc14a2, Gadd45b, Mapkapk2, Kdr, Ttc7b, Cct6b, Pin4, Mpnd, Dnase2a, Gpr161, Tmem161a, Zdhhc2, Tspan9, 6430550D23Rik, Ift46,
Slc26a6, Cdh23, Tex9, Aida, Slc7a6os, Tgtp2, Maml1, Pde6b, Cdk6, Pknox1, Gorasp2, Traf5, Fam237b, Cfap57, Zbtb45, Zc3h18, Isyna1, Fech, Gphn, Spata31d1e, Adgrg1, Trip11, Srgap2, Arl15, Tspyl2,
Stip1, Scarb2, Creg1, Sin3b, Dyrk1a, Fth1, Nmt1, Myo6, Map3k2, Ackr1, Atf7ip, Fdxacb1, Samd10, Fmr1, Dnm2, Hoxc10, Rpl9-ps6, Supt20, Mtdh, Rnf121, Neu3, Med9, Map3k10, Psg16, Polr1c,
Rap1a, Rrm2, Cdipt, Dnajc30, Rab33b, Pgbd5, Fam168b, Ralgps1, Kank2, Frem3, Gale, Ccdc159, Whrn, Tmem229b, Arl6ip5, Loxl3, Pdk1, Ints4, P4ha2, Lst1, Baz1a, Mia2, Gga1, Izumo1, Atpaf2,
Mrps7, Zfp541, Tbc1d24, Tmem192, Tmem270, Tmem186, Sh3tc2, A230072I06Rik, Slc39a9, Camsap3, B3gnt2, Gsk3a, H2ac23, Ric3, Tanc2, Gpd1l, Cd200r3, Gm5113, Psca, Usp3, Esrra, Ccar1, Qsox2, Mcm3, Itgb4,
Col26a1, Kptn, Ushbp1, Rims3, Cks1b, Man2b1, Cd160, Pcnx4, Gtpbp1, Mllt11, Cx3cr1, Rufy3, Olr1, Arl6ip6, Tsc22d4, Psmc4, Hephl1, Hnrnpul2, Snrk, Rbm5, Inpp5k, Trip10, Nktr, 1700029H14Rik, Cers3,
Mark2, Rfc3, Kcnab3, Cldn3, Pgap6, Unc13a, Rassf5, Cited2, Stx1a, Gtf2b, Tgfbr3, Ccdc51, Msmb, Ttc7, Gcm2, Dtx4, Bag6, Sp2, Cdkn1a, Vps4a, Ddx21, Ca8, Pdzph1, Ahsa1, Fstl3,
Neu2, Pak1ip1, Srsf2, Clptm1, Pou4f1, Pofut1, Elf1, Gm20390, Cnppd1, Pole, Crmp1, Ugdh, Srprb, Tcf3, Abcd4, Pcbp2, Zfp322a, Tmem156, Tmem40, Gstp3, Adgrg3, Rsph10b, Ucp2, Rbm25, Fibp,
Hk2, Atp13a1, Pfkfb2, Ldlrad3, Rpl13, Map3k12, Tmem80, Rps11, Samd14, Katnal2, Npepl1, 1700064H15Rik, Tex44, H2ac12, Tmem258, Rab8a, Serpinf1, Rbm15, Calm2, Tulp2, C130050O18Rik, Nlgn1, Supt4a, Kcnip3, Zfand3,
Bud23, Brcc3, Dclre1a, Zfp113, Spopl, Cep135, Saraf, Coa7, Pitpnb, Armc1, Ing5, Bnc2, Ppm1e, Rabepk, Styk1, Adgrg5, Tmem123, Rom1, Hsbp1, Pigk, Arhgap40, Akr1b1, Pdpk1, Zpr1, Vash2,
Slc6a20b, Coa5, Limd2, Srsf9, Mroh7, C1ra, Zdhhc21, Slc7a7, Tox4, Slc35e3, Celf6, Ogfod1, Pag1, Noa1, Ppp1r12c, Tdrd9, Gpr19, Ifit2, Hacd4, Rbm19, H2bc3, Trappc11, Zmym3, Dedd, Fkbp1a,
Nop14, Dusp19, Rpia, Dnai1, Slc35d3, Exoc8, Lsm4, Tmeff2, Dalrd3, Tceal8, Mvk, AB124611, Rab2b, Haghl, Wrap53, Gnb2, Rpusd1, Erln, Igf2r, Pdcd2l, Slc6a6, Erich6b, Mrpl16, Calu, Tbc1d10b,
Creld2, Dnaja3, Stc2, Slc6a3, Syne3, Siva1, Lhfpl2, Herc1, Gm5447, Dbi, Irgc, Htra2, Rnf212, Pramel12, Cdca3, Hdac6, Ifih1, Abcf3, Zfp821, Nudt21, Heg1, Actn3, Cltb, Tbx5, Tgtp1,
Hip1r, Ankrd13a, Gm13090, Aak1, Pip4k2a, Itga2b, Ccdc24, Atxn7l1, Cr1l, Mtmr3, Pdcl, Aldh1a1, Tars3, Rcor1, Snx33, Itgav, Pdia2, Ttbk2, Psd3, Npm1, Trim58, Atp6v1h, Tnfrsf13b, Tmem143, Med19,
Oprd1, Bmp2k, Trappc12, Med13l, Sh3bp2, Dolpp1, Gna14, Prune1, Eif4g1, Tbc1d8, Plpp1, Bach1, Tmem121, Desi1, Wfdc15b, Ccdc50, D630044L22Rik, Sos1, Cops7b, Arhgap39, Fam151b, Lyzl4, Tfdp2, Crlf1, Ppp1r21,
Plin2, Il17c, Eif3j1, Saxo1, Spry1, Zfp937, Ndufb8, Rnmt, Cpd, Psma1, Pax6, Akap11, Amotl1, Haspin, Cpne7, Matr3, Nfyb, Bhlha15, Poli, Orc2, Txnl4b, Agtpbp1, Slc22a12, Gnl3l, Kcnrg,
Prox2, Pcyox1l, Pgm2, Hopx, Fbxl4, Mrpl10, Abhd8, Amigo2, Tgfb1, Igfals, Tax1bp1, Kdsr, Dnajc5g, Vezt, Rpl3, Slc13a4, Tyro3, Zfp106, Gpt2, Sema4b, Pik3ip1, Il1rl2, Mpdu1, Fbxl2, Nqo2,
Pltp, Ncln, Hdac4, Inhca, Ssbp2, Hace1, Arpp21, Pdxk, Ints9, Ano6, Agpat3, Zfp763, Gpat3, Kcnj5, Pla2g4c, Ttc39a, Abi3, Coq3, Hmbox1, Slc25a47, Mrpl1, Pex7, Dnajc2, Pth2r, Timm50,
Nacc2, Prdx3, Wdr37, Coq2, Cwc15, Hcst, Rpf1, Rab25, P3h1, Kbtbd11, Tdrp, Traj41, Spsb2, Plvap, Efcab12, Hexd, Foxo3, Bcl7c, Efcab3, Gfod2, Akap6, Dnajc13, Pdzrn3, Jmjd8, Gtpbp10,
Farp2, Trim16, Cmas, Bscl2, Zfp663, Prickle3, Inf2, Akr1a1, Lrrc46, Tsc22d1, Dab2ip, Cbr2, Egr2, Coa6, Vps33b, Smc5, Nucleolin, Thra, Trak2, Ctbp2, Cfdp1, Fabp12, Pgap3, Psme3, Dele1,
Dpy30, Tjp3, Dnajc27, Zfp831, Gm16253, Nnat, Cnot7, Mapkapk5, Hcfc2, Tmem131l, Katnip, Tmem185b, Ptger4, Ankrd40, Casq2, Qtrt1, Trpm8, Cbr1b, Slc18a2, Sema6c, Iqcg, Bcar3, Tbx6, Mrpl4, Lrrc49,
Mdga2, Tmem39a, Zfp989, Pdha2, Rd3l, Syt12, Irf6, Mterf4, Abtb1, Atxn2l, Tcf7l2, Cntnap5b, Apip, Tor1aip1, 6330409D20Rik, Tor1b, Baz2b, Ak2, Adrb1, Phf14, Fam161a, Gm10762, Laptm4a, St8sia1, Top3a,
Gstm3, Gp1bb, Galns, Tet2, Grhl1, Wdr1, Garin1a, Sapcd2, Snai3, Mospd3, Bod1, Gaa, Gm20403, Cd72, Utp3, Ifngr1, Stard10, Ednra, Trap1, Bloc1s5, Treh, Zng1, Cyp1a1, Atxn7l2, Accs,
Vmn1r235, Calr3, Crlf2, Iffo1, Plcg2, Fbxw4, Skp2, Fuca1, Gcdh, Gse1, Celsr2, Nipbl, Pclo, Brsk2, C1qtnf1, Ndufa12, Vgll4, Hnrnpl, Stk25, Rabgef1, Pxn, Enkd1, Ppp1r16a, Ctnnd1, Tmem14c,
Polr3k, Spindoc, Dnmt3a, Zranb2, Arhgef11, B230307C23Rik, Vstm2l, Myocd, Prelid3b, Slc6a9, Pcyt1a, Sptbn1, Tcea1, Lrrc8c, Smarca5, Lrrc41, Cct8, Zfp988, Dpp9, Snx4, Trim9, Tlcd3a, Ak5, Snap29, Vil1,
Cyb561d2, Ercc1, Vmn1r66, Cdc7, Yap1, Abca4, Bnip1, Cop1, Znrf1, Ptprj, Ifi47, Vwa3b, Prpf40a, Casp9, Pgap2, Optn, Dennd10, Slc40a1, Ezh1, Carinh, Or6c65, Cdc42bpa, Aldh9a1, Hnrnph1, Sh3rf1,
Btbd16, Txndc9, Dusp7, Ilrun, Ttll5, Mt1, Pkd2l2, Fam186b, Dysf, Lmo7, Ly6g5c, Hyls1, Rbm38, Pprc1, Atp6v1e1, Adpgk, Tfeb, Cklf, Sh2b1, Mphosph6, Trnt1, Akt1, Slc25a1, Hint3, Cela1,
Ccl27a, Kcna4, Lamtor1, Ndufs8, Polg, Gm21974, Rab2a, Cab39l, Urgcp, Pik3ap1, Slc9a8, Ecd, Aldoa, Tmem50b, Dusp23, Snrpe, Hmgcs2, Cops5, Eml2, Ftdc2, Tmem237, St3gal1, Mmp27, Slc23a3, Tom1l2,
Zfp282, Nudt19, Brf2, Man2c1, Polq, Cdc42se1, Mpzl3, Dand5, Acsf3, Bicdl1, Tubb5, Hltf, Dpep3, Ipo9, Fmo4, Phf10, P2ry2, Pigq, Id1, Zc3h3, Rnps1, Chrdl2, Rnpc3, Lrp10, Lrrc57,
Brf1, Morn2, Rab31, Bmpr1a, Il13, Eif4ebp2, Mier3, Rnf227, Rabep2, Fbl, Pcsk6, Ttll11, Camsap2, Cox11, Cbfb, Rfc5, Plxna2, Gria3, Slc38a12, Pnisr, Zdhhc9, Espnl, Map3k7, Ctnna3, Ap3m2,
Mrm1, Ect2, Gm17349, Denr, Nid1, Sh3gl1, Mrpl48, Arid4b, Padi4, Kdelr1, Maea, Txndc16, Glyat, Rag1, Eeig2, Zdhhc17, Tuba4a, Smim10l1, Them7, Mre11a, Timm8b, Traf4, Ptp4a1, Capns1, Rap1gds1,
Asb3, Ikzf5, Cep295, Try5, Dennd2c, Sla, Ttc33, Gjc2, Ubr1, Pigg, Smim5, Kmt2a, Tg, Chtf18, Grap2, Fam72a, Nadk2, Dennd1a, Gm29666, Msto1, Prl2c3, Pex19, Tmem42, Nfatc2ip, Nr4a3,
Ccdc12, Actr3, Or2at4, Bmp10, Prpf4, Glrx5, Vegfd, Tmem230, Trappc9, P2rx3, Ppp1r3g, Dut, Sp110, Gm14548, Gpn1, Des, Nudcd2, Sh3bgr, Git2, Hormad1, Lcp1, B3gnt8, Plxnc1, Tpst1, Rpl7,
Ywhae, Rars1, Fbxo24, Selenoh, Alppl2, Clcn1, Ptgr2, Selplg, Pcgf5, Sf3a3, Pnrc2, 1810010H24Rik, Calr, Ubr4, Slc30a7, Cdca4, Iscu, Pf4, Smyd1, Ttc9c, Hlcs, Zhx1, Urb2, Polr2m, Gfer,
Or3a1d, Psmc2, Flt3l, Peds1, Mef2d, Bach2, Gmds, Tmem248, Hadhb, Tmem267, Jaml, Fam219a, Dock2, Lipe, Cebpg, Acsl5, Sae1, Chadl, Ankrd37, Cul3, Mtarc2, Bmp1, Selenos, Lmf2, Tapbpl,
Gbp9, Ywhaz, Ankrd35, Trmt10b, Lrrfip2, Hs3st3a1, Pex3, Mtr, Rap1gap2, Hspa5, Cep104, Ces2g, Alg8, Mlkl, AW554918, Prr13, Kit, Garre1, Lrrc56, Fdx2, Pfdn5, Ribc1, Gcnt1, Pyroxd1, Rad54l2,
Pomt1, Zfp608, Lrrc4, Greb1, Asb1, Gla, Pibf1, 2310033P09Rik, Ivd, Upf1, Brip1, Adrb2, Sirt3, Rbm3, Nudt17, Eef1g, Zfp207, Lancl1, Gm7008, Adam39, Prkce, Uchl5, Tmem183a, Dao, Pla2g12a,
Blm, Rimklb, Ndufv1, Ado, Lyrm4, H2az2, Cep70, Tmem41b, Ctdspl2, Kdm4b, Yipf3, Tcea2, Urb1, Bcl7a, Dcps, Itsn1, Fem1c, Tmem95, Enkur, Tnnt2, Marchf8, Slc25a11, Zcchc7, Pdf, Mtfr2,
Dnaja4, Chchd3, Tmem132d, Zfp622, Mvb12a, C1qtnf2, Mrps15, Ankrd29, Atp2b4, Ablim2, Rpap2, Pgm1, Rpl27, Cggbp1, Deaf1, Itpa, Garin3, Natd1, Otud7b, Fam53a, Msl2, Esf1, Pik3r5, Olfml2b, Caprin2,
Nisch, Rfk, Spsb3, Cacna1c, Gm43302, Atosa, Pkhd1l1, Cenpa, Gpx6, Serinc3, Hnrnpd, Hhipl1, Sgpl1, Tex30, Pdzd2, Zfp174, Yif1a, Fscb, Atrx, Yipf2, Lrsam1, Nfix, Vps37c, Sec24b, Pebp1,
Aldh1a3, 3110001I22Rik, Prpf40b, Brca1, Rgs2, Pcolce, Rnf123, Gpr45, Acbd6, U2surp, Cnih1, Ptpn14, Cdk12, Ppil3, Srsf10, St3gal2, Nphs1, Mtch1, Bola1, Chrna9, Fis1, Ube2o, Npcd, Nav2, Dgkg,
Atp1b1, Cyp4f16, Gm28043, Ikbip, Cyp4b1, Parp14, Nfkbie, Pkn1, Nkpd1, Clec2d, Slirp, Ankrd55, Gab3, Prcd, Herpud2, Atf1, 1700018B08Rik, Lrch4, Nck2, Sin3a, Cab39, Slc44a2, Ccdc146, Fchsd1, Clec4a2,
Cyb561, Asap1, Lpin3, Plekhd1, Meis1, Tbc1d9b, Arhgap31, Cpsf7, Lag3, A630001G21Rik, Ap3s2, Sec31b, Sun2, Gbp5, Rpl6, Drosha, Arhgap17, Smtnl1, Gcg, Sf3b4, Spmip2, Coasy, Mcam, Snrpg, Wdr86,
Phxr4, Aarsd1, Gdf6, Gm10392, Fat3, Golga5, Chp1, Pard6b, Cenpo, Diablo, Rufy1, Cxxc1, Ccdc77, Anapc13, Ino80c, Ccnt2, Dipk1a, Slc22a3, Tbp, Wdr5b, Zfhx3, Mlf1, Hbp1, Gfpt2, Eif4a3,
Tbck, Trp53i13, Angel2, Fancc, Isca2, Atp8a2, Tasor2, Plekhg5, Clasp1, Gm7361, Cdcp2, Mindy2, Atpaf1, Eif2b3, Mroh1, Arhgap32, Ctsl, Vbp1, Rhoa, Slc26a9, Gm10718, Ebf1, Tgfa, Man1a2, Fmo5,
Nme4, Ipp, Thnsl1, Gm42878, Sik2, Fntb, Setdb2, Spag9, Odad3, Parn, Rab3gap2, Sirt4, Lamp2, Zfp54, Ndrg3, Slc4a1, Aqp6, Gpatch2, Nfkbid, Nlrp10, Itpka, Tlcd1, Ppp1r13b, Cep68, Nrxn1,
Chpf, Rap1gap, Rmdn3, Ubl5, Rps12, Phldb1, Mpp3, Gmpr, Alkbh7, Atp6v0a4, Ptcd2, Rpl32, Efcab7, Spef2, C2cd4a, Shf, Hypk, Aspg, Cflar, Klf13, Hipk2, Zfp667, Myo10, Tomm40, Hipk4,
Ybx2, Chd8, Lctl, Spryd3, Cox15, Ablim1, Patj, Or52h9, Arf4, Tmem245, Ndufb6, Oas1f, Zyg11b, Zfp146, Fbxl8, Gabrp, Tsc1, Crb2, Arhgef7, Ankrd61, Ankib1, Chrna4, Pacsin3, Sgms1, Tpgs2,
Ap1g2, Insl6, Elf4, Spdya, Mrpl55, Sash3, Lekr1, Trp53rkb, Ap1s3, Rnase6, Tfpt, Trim23, Dlst, Fhod3, U90926, Clic1, Sf3a2, Dido1, Pcnx2, Tmed7, Dhfr, Cenph, Dennd6a, Chchd1, Rpl10,
Pus7l, Zc3h13, Ddx31, Zdhhc24, Abhd4, Zmym4, Gm7954, Acot6, Josd2, Flot2, Plxnb2, Atp6v0a1, Rps5, Pip5k1b, Sema3b, Vps16, Gm10722, Cox7c, Stx7, Gm20538, Spta1, Mybphl, Apex1, Mis18bp1, Slc36a1,
Mettl14, Dld, Lrp4, Parvb, Slc25a5, Jkamp, Fadd, Lsmem1, Npat, Gm10840, Trcg1, Tnip3, Ppp6r3, Sntg1, Nox1, Zfyve26, 4930558K02Rik, Cabp2, Camk2a, Fto, Slc39a8, Ksr1, Trim63, Ptp4a2, Aph1c,
Dok1, Vcpip1, Ankle2, Appl2, Trappc14, Kdelr2, Ralgapa2, Prelid2, Churc1, Gm21985, Kif13b, Usp46, Tmem170, Rai1, Rptor, Aqp8, Agmat, Slc38a10, Grb10, Abcd3, Phb2, Kif3a, Mindy3, Srp68, Rnf130,
Ubl3, Pygl, Spink4, Shisa5, Tmem131, Mta2, Cox16, Zfp947, Ndufaf6, Ndufs7, Bclaf1, Uvrag, Nme9, Rnf8, Or9i14, Rps6kl1, Ift70b, Dynlt1, Mast3, Zfp280d, Ddx54, Xrcc3, Irf2bp2, Rela, Polr2i,
Pitpnm2, Ddx24, Lcmt1, Sfpq, Luc7l, Nupr1, Siae, Mipol1, Lsm2, Mob4, Dhx37, Xpa, Bin3, Smc3, Helb, 4931422A03Rik, Sars2, Rrp15, Nrf1, Dctn5, Tnfrsf14, Hic1, Epb41l5, Gid4, Ppp1r15b,
Klhl24, Cfp, Vps13c, Ankar, Mark1, 4833439L19Rik, Agpat4, Zfyve1, Septin7, Scarb1, Amdhd2, Mtcp1, Hnrnph2, Trpm5, Prkab1, Gm26602, Nudt18, Rnf187, Ngly1, Cdo1, Apoc3, Mrln, Six4, Katnal1, Tex29,
Rida, Zfp623, Fam149b, Faah, Ugt1a6a, Malsu1, Adm, Zfp369, Cnot11, Il11ra1, Crb3, Neurl4, Arhgap1, Mmut, Gna11, Mcts2, Ppp3cc, Lrrc51, Tmem65, Calhm5, Rasl11a, Nip7, Utp15, Mtmr14, Ubr3,
Prss32, Rfxap, Lsm12, Tmem242, Qars1, Ugt1a2, Tom1l1, Lins1, Nufip2, Plk5, Gdf9, Ldlrad4, 3425401B19Rik, Hcfc1r1, Tcf4, Sting1, Lrpprc, Prr5, Galnt15, Map1lc3b, Taf1a, Eif4ebp1, Ccdc14, Atp8b2, Rmp64,
B4galnt3, Ppm1b, Lars1, Osbpl7, Slc25a53, Vdac3, Hoxb7, Nmt2, Wipi1, Rdh16f2, Ndufs3, Vcp, Tmem198, Dnajc9, Pknox2, Fbf1, Il20rb, Xab2, Ears2, Fah, Ccdc68, Tsga13, Klf16, Vrk3, Lyst,
Rnf144b, Usp31, Gusb, Oaf, Srgap3, Mrps17, Synj2, Fgfr3, Mapre2, Borcs8, Plin3, Ap1s2, Nxpe3, Mphosph10, Prkag2, Hnrnpf, Focad, Fer, Rlf, Nup214, Hsf1, Sytl3, Myl4, Bend6, Rab5a,
Scamp2, Rala, Lrrc31, Lnpep, Gucd1, Mrps25, Klhl26, Mrpl52, Nfxl1, Uqcc6, Ncoa2, Sgsm2, Csrnp1, Sys1, Il11, Foxn3, Tbcd, Clcn3, Inka2, Pcbd2, Atg101, Thyn1, Stom, Cpa1, Pimreg,
Gch1, Vps53, Palb2, Rap2a, Mroh2a, Srsf4, Vtcn1, Eefsec, Itgal, Nf2, Mrnip, Rpl38, Tmem179, Hif3a, Wdfy4, Bcas3, Smim22, Leo1, Zfp809, Xiap, Hes5, Mfap3l, Sfxn4, Tmco6, Ranbp3,
Mettl18, Mcl1, Ppp2r1a, Arhgef1, Ercc3, Fbxo11, Mfsd8, Wdr93, Chek2, Nprl2, Tk2, Ubash3b, Lrrc23, Myl2, Slc35a1, Chaf1b, Rex1bd, Nemp2, Mcm7, Zfp292, Ccdc141, Unc5c, Pisd, Fpgs, Hnrnpa1,
Pet117, Paics, Akirin1, Pepf, Tlr6, Epg5, Abcc6, Kctd21, Tns1, Wfs1, Mtch2, Gle1, Sec14l2, Kbtbd6, Armc6, Eef1akmt4, Zfyve28, Slc35g2, Bank1, Pde4d, Zscan20, Hemk1, Mkln1, Timm17b, Slc37a2,
Med30, Zdhhc19, Nptn, Nab2, Ppm1m, Pxmp4, Dock6, Brpf3, Trub2, Uck2, Gm20715, Slc1a3, Thbd, Slco1a5, Ppp2ca, Esyt1, Cdc40, Map10, Cemip, Mdh1, Garin2, Prickle1, Mdm2, Sc5d, Dcaf1,
Creb1, Brsk1, Ctdp1, Fxr2, Upp1, Rgl1, Selp, Hmgb2, Arpc4, Rrp8, Kif26b, Nxn, Prkci, Asl, Ahsg, Or52n2c, Prl7b1, Hhip, Rpl12, Mc3r, Mrps30, Nlrp6, Zfp143, Syngap1, Pan3,
Raver1, Olfm1, Sec16b, Sbno2, Sart3, Rnf144a, Shcbp1l, Kirrel1, Bst2, Kdm5d, Cops6, Rnf183, Gpsm1, Zkscan5, Panx2, Dym, Mtmr4, Dennd6b, Atp6v1g2, Sar1a, Stk40, Vps26c, Ndel1, Snrpd2, Prpf31,
Slc2a7, Ppm1g, Hmg20b, Unk, Sfswap, Lemd2, Tbrg1, Samd7, Gm527, Or4d5, Gigyf2, Ryk, Ttc29, Pcsk4, Cyc1, Nsmaf, Taar6, Fam117b, Sf3b2, Lmbrd2, Eno1, Rapgef6, Dtx3l, Bad, Tmem266,
Eif2ak3, Lcat, Sdhb, Ndufb2, Idh2, Lmf1, Gorasp1, Gabpb1, Nubp2, Card6, Irag1, Chd3, Abcc8, Fnbp1l, Vmn1r4, Uggt1, Cfap100, Arhgap21, Dnajb14, Ube2v2, Enthd1, Arel1, Pacs2, Atp5mc1, Stam,
Zfp655, Rpl35a, Slc67a1, Lias, Ints5, Sms, Col1a2, St3gal6, Fmnl2, Rgp1, Slc38a9, P2rx1, Abcg3, Barhl2, Rpl35, Frs3, Ift140, Stn1, Strn3, Tmem94, Klhdc8b, Arl8a, Tmx4, Tbx19, Polr3gl,
Mid1ip1, Scara3, Ttll10, Rabl2, Lysmd1, Zfp180, Cinp, Phf13, Ccny, BC107364, Itih4, Tbc1d22a, Serinc4, Rasgef1c, Dctn3, Kif5b, Dmap1, Ccdc13, Agxt, Ndufb9, Parp11, Nxt1, Txndc11, Cldn34d, Irf9
